dendritic cell proliferation
Rattus norvegicus, Gene Ontology annotations

The expansion of a dendritic cell population by cell division. A dendritic cell is a cell of hematopoietic origin, typically resident in particular tissues, specialized in the uptake, processing, and transport of antigens to lymph nodes for the purpose of stimulating an immune response via T cell activation.

Identifier: GO:0044565
Parent terms: is a mononuclear cell proliferation
Aspect: biological process
Evidence codes: ISO sequence orthology

Genes annotated directly (2):
- Azi2 (5-azacytidine induced 2): acts upstream of or within, ISO
- Tbk1 (TANK-binding kinase 1): acts upstream of or within, ISO
